# decreased follicle stimulating hormone level

Organism: Mus musculus
Source: Mouse Genome Informatics, Mammalian Phenotype annotations of single-gene genotypes

less than expected concentration of the hormone that, in females, stimulates the graafian follicles of the ovary and assists in follicular maturation and the secretion of estradiol; in the male it stimulates the epithelium of the seminiferous tubules and is partly responsible for spermatogenesis

Genes whose perturbation gives this phenotype (14):
- Fshb (follicle stimulating hormone beta): Fshb<tm1Zuk>/Fshb<tm1Zuk> PMID:9020850
- Gabrb1 (gamma-aminobutyric acid type A receptor subunit beta 1): Gabrb1<m1Qnma>/Gabrb1<+> PMID:24281383
- Gnrh1 (gonadotropin releasing hormone 1): Gnrh1<hpg>/Gnrh1<hpg> PMID:198666
- Gnrhr (gonadotropin releasing hormone receptor): Gnrhr<hh>/Gnrhr<hh> PMID:15625238; Gnrhr<tm2.1(GNRHR)Djb>/Gnrhr<tm2.1(GNRHR)Djb> PMID:34939930
- Guf1 (GUF1 homolog, GTPase): Guf1<tm1.1Nju>/Guf1<tm1.1Nju> PMID:27065197
- Insm1 (insulinoma-associated 1): Insm1<tm1Cbm>/Insm1<tm2.1Cbm> PMID:24227653; Insm1<tm1Cbm>/Insm1<tm1Cbm> PMID:24227653
- Lepr (leptin receptor): Lepr<db-2J>/Lepr<db-2J> PMID:378276
- Lhx3 (LIM homeobox protein 3): Lhx3<tm1.1Sjr>/Lhx3<tm1.1Sjr> PMID:21149718
- Pitx2 (paired-like homeodomain transcription factor 2): Pitx2<tm1Sac>/Pitx2<tm1Sac> PMID:11807026
- Prl (prolactin): Prl<tm1Hmn>/Prl<tm1Hmn> PMID:9724019
- Prokr2 (prokineticin receptor 2): Prokr2<tm1Api>/Prokr2<tm1Api> PMID:16537498
- Prop1 (paired like homeodomain factor 1): Prop1<df>/Prop1<df> PMID:590190
- Sox3 (SRY (sex determining region Y)-box 3): Sox3<tm1Rlb>/Y PMID:14981518
- Stub1 (STIP1 homology and U-Box containing protein 1): Stub1<tm1Cpat>/Stub1<tm1Cpat> PMID:24113144

Further genes annotated to more specific terms (26):
- Lhcgr (luteinizing hormone/choriogonadotropin receptor)
- Ar (androgen receptor)
- Chd7 (chromodomain helicase DNA binding protein 7)
- Ggt1 (gamma-glutamyltransferase 1)
- Six6 (sine oculis-related homeobox 6)
- Lep (leptin)
- Nhlh2 (nescient helix loop helix 2)
- Kiss1r (KISS1 receptor)
- Usp26 (ubiquitin specific peptidase 26)
- Cdk4 (cyclin dependent kinase 4)
- Npepps (aminopeptidase puromycin sensitive)
- Tac2 (tachykinin 2)
- Ntrk2 (neurotrophic tyrosine kinase, receptor, type 2)
- Nos1 (nitric oxide synthase 1, neuronal)
- Tacr3 (tachykinin receptor 3)
- Jund (jun D proto-oncogene, AP-1 transcription factor subunit)
- Kiss1 (KiSS-1 metastasis-suppressor)
- Amh (anti-Mullerian hormone)
- Inha (inhibin alpha)
- Vip (vasoactive intestinal polypeptide)
- Cga (glycoprotein hormones, alpha subunit)
- Acvr2a (activin receptor IIA)
- Lin28a (lin-28 homolog A)
- Sirt1 (sirtuin 1)
- Foxn1 (forkhead box N1)
- Sod1 (superoxide dismutase 1, soluble)

Identifier: MP:0005130
Synonyms: decreased pituitary levels of follicle stimulating hormone; decreased pituitary levels of FSH; reduced follicle stimulating hormone level
Parent terms: is a abnormal follicle stimulating hormone level; is a decreased pituitary hormone level
Child terms with annotated genes: decreased circulating follicle stimulating hormone level (30)
